short-chain 2-methyl fatty acyl-CoA dehydrogenase activity
Homo sapiens, Gene Ontology annotations

Catalysis of the reaction: Catalysis of the reaction: a short-chain 2-methyl fatty acyl-CoA + H+ + oxidized [electron-transfer flavoprotein] = a short-chain (2E)-2-methyl-2-enoyl-CoA + reduced [electron-transfer flavoprotein].

Identifier: GO:0003853
Parent terms: is a short-chain fatty acyl-CoA dehydrogenase activity
Aspect: molecular function
Evidence codes: EXP inferred from experiment; IDA direct assay; IEA electronic annotation

Genes annotated directly (2):
- ACAD8 (acyl-CoA dehydrogenase family member 8): enables, EXP PMID:11013134; EXP PMID:12359132; EXP PMID:16857760; IEA
- ACADSB (acyl-CoA dehydrogenase short/branched chain): enables, EXP PMID:10832746; IDA PMID:11013134; EXP PMID:21430231; IDA PMID:7698750; 1 more
